Organism: Aspergillus nidulans FGSC A4
Source: Gene Ontology annotations
Aspect: molecular function
Evidence codes: IBA biological aspect of ancestor; IEA electronic annotation

Genes annotated directly (3):
- ANIA_00647 (snoRNA-binding rRNA-processing protein IMP4): enables, IEA
- ANIA_06171 (snoRNA-binding rRNA-processing protein IMP3): enables, IEA
- loc1 (protein loc1): enables, IBA

GO term: RNA folding chaperone
Binding to an RNA or an RNA-containing complex to assist the folding process.
Identifier: GO:0140691
Parent terms: is a molecular_function
